swim bladder
Danio rerio, Alliance of Genome Resources curated wild-type expression

The swim bladder is a double-chambered organ located in the coelom and used to maintain buoyancy and may function as an acoustic resonator. The zebrafish does not appear to have a gas gland, but it is not yet clear if there are gas producing cells distributed more widely.

Identifier: ZFA:0000076
Synonyms: gas bladder
Parent terms: is a anatomical entity; is a cavitated compound organ; part of pleuroperitoneal region
Child terms with annotated genes: anterior chamber swim bladder (4); posterior chamber swim bladder (4); ductus communicans (4); tunica interna swim bladder (1)
Aspect: zebrafish anatomy

Genes expressed here (285):
- crabp2a: (Adult, RT-PCR) PMID:23458901
- hgfa: (Larval:Protruding-mouth, RNA in situ) PMID:19035351
- slc4a5b: (Larval:Day 5, RNA in situ)
- ahr1a: (Adult, RT-PCR) PMID:12130674
- pcyt1ab: (Larval:Day 4, RNA in situ) PMID:29339408
- ly97.1: (Larval:Day 4, RNA in situ) PMID:27071517
- uts2r3: (Adult, RT-PCR) PMID:36736605
- hgfb: (Larval:Protruding-mouth, RNA in situ) PMID:19035351
- aldh1a2: (Adult, RT-PCR) PMID:25966166
- scinlb: (Larval:Day 6, RNA in situ) PMID:19681161
- dars1: (Larval:Day 4, RNA in situ) PMID:34872004
- pcyt1aa: (Larval:Day 4, RNA in situ) PMID:29339408
- rab38b: (Larval:Protruding-mouth, RNA in situ) PMID:26818140
- ncoa2: (Adult, RT-PCR) PMID:18248177
- grnb: (Larval:Protruding-mouth, RNA in situ) PMID:16277664
- st3gal3b: (Adult, RT-PCR) PMID:25534026
- gars1: (Larval:Day 4, RNA in situ) PMID:34872004
- duox: (Larval:Day 4, RNA in situ) PMID:20709024
- nav3: (Larval:Day 4, RNA in situ) PMID:35039994
- nsd2: (Larval:Day 4, RNA in situ) PMID:28654864; (Larval:Protruding-mouth, RNA in situ) PMID:28654864
- bloc1s1: (Larval:Day 4, RNA in situ) PMID:29339408; (Larval:Day 5, RNA in situ) PMID:29339408
- elnb: (Larval:Day 5, RNA in situ) PMID:17112714; (Adult, immunohistochemistry) PMID:17112714
- akt2 (AKT serine/threonine kinase 2): (Adult, RT-PCR) PMID:28132765
- eif3hb: (Adult, RT-PCR) PMID:20503360
- spry4: (Larval:Day 4, RNA in situ) PMID:29339408
- hoxc6a: (Larval:Protruding-mouth, RNA in situ) PMID:21887364; (Hatching:Pec-fin, RNA in situ) PMID:21887364
- pth1r: (Adult, RT-PCR) PMID:25872007
- mkxa: (Adult, RT-PCR) PMID:20014404
- esrp1: (Larval:Day 5, RNA in situ) PMID:29180615
- kctd10: (Adult, RT-PCR) PMID:24705121
- adra2db: (Adult, RT-PCR) PMID:16000146
- adra2b (adrenoceptor alpha 2B): (Adult, RT-PCR) PMID:16000146; (Adult, RNA in situ) PMID:16000146
- lss: (Adult, RT-PCR) PMID:24357328
- foxa3: (Hatching:Pec-fin, RNA in situ) PMID:20108353
- slc1a3a: (Adult, RT-PCR) PMID:36553541
- nid1a: (Larval:Day 4, RNA in situ) PMID:29169924
- bhlhe40: (Larval:Protruding-mouth, RNA in situ) PMID:16678499; (Larval:Day 5, RNA in situ) PMID:16678499
- ppp1r14aa: (Larval:Day 4, RNA in situ) PMID:17474123
- mars1: (Larval:Day 4, RNA in situ) PMID:34872004
- adcyap1r1a: (Adult, RT-PCR) PMID:18757498
- vhl: (Larval:Day 4, RNA in situ) PMID:27777301; (Larval:Protruding-mouth, RNA in situ) PMID:27777301
- fgf10a: (Hatching:Pec-fin, RNA in situ) PMID:21925490; (Larval:Protruding-mouth, RNA in situ) PMID:21925490; 3 more
- rcl1 (RNA terminal phosphate cyclase-like 1): (Larval:Day 4, RNA in situ) PMID:34019640; (Larval:Protruding-mouth, RNA in situ) PMID:34019640; 1 more
- mcc: (Larval:Day 5, RNA in situ) PMID:25183869
- keap1b: (Adult, RT-PCR) PMID:18057000
- wif1: (Larval:Protruding-mouth, RNA in situ) PMID:22008465
- cd36 (CD36 molecule (CD36 blood group)): (Adult, western) PMID:26915754
- atp11b: (Larval:Protruding-mouth, RNA in situ) PMID:32344036; (Larval:Day 4, RNA in situ) PMID:32344036
- gpia: (Larval:Protruding-mouth, RNA in situ) PMID:19166981; (Larval:Day 5, RNA in situ)
- ankef1a: (Larval:Day 4, RNA in situ) PMID:31520739; (Larval:Day 5, RNA in situ) PMID:31520739; 1 more
- cnrip1a: (Juvenile:Days 30-44, RNA in situ) PMID:36553541; (Larval:Day 5, RNA in situ) PMID:36553541; 1 more
- pbx1a: (Larval:Day 6, RNA in situ) PMID:20108353; (Larval:Protruding-mouth, RNA in situ) PMID:20108353; 2 more
- panx1b: (Adult, RT-PCR) PMID:22922822
- slc25a17: (Larval:Day 5, RNA in situ) PMID:31187491; (Larval:Protruding-mouth, RNA in situ) PMID:31187491
- elavl4: (Adult, RT-PCR) PMID:36553541
- gjb8: (Adult, RT-PCR) PMID:20737512; (Juvenile:Days 45-89, RT-PCR) PMID:24811980
- gpr132b: (Adult, RT-PCR) PMID:26614909
- rnasel1: (Adult, RNA in situ) PMID:18852033
- dao.2: (Larval:Day 4, RNA in situ)
- chka: (Larval:Day 4, RNA in situ) PMID:29339408
- cyp26b1: (Adult, RT-PCR) PMID:25966166
- cacnb4b: (Adult, RT-PCR) PMID:18682574
- rab32a: (Larval:Protruding-mouth, RNA in situ) PMID:26818140
- keap1a: (Adult, RT-PCR) PMID:18057000
- fbp2: (Larval:Day 4, RNA in situ) PMID:28654864; (Larval:Day 4, RNA in situ) PMID:29339408; 1 more
- agr2: (Larval:Protruding-mouth, RNA in situ) PMID:17175205; (Larval:Day 4, RNA in situ) PMID:17175205; 1 more
- lats1: (Larval:Day 4, RNA in situ) PMID:19842174; (Larval:Day 5, RNA in situ) PMID:19842174; 1 more
- hsd11b2: (Adult, RT-PCR) PMID:23042946
- cst14b.2 (cystatin 14b, tandem duplicate 2): (Larval:Day 5, RNA in situ) PMID:31477754; (Larval:Day 4, RNA in situ) PMID:31477754
- abcc4: (Larval:Day 5, RNA in situ) PMID:25478949
- ccn6: (Larval:Days 7-13, RNA in situ) PMID:17823661; (Larval:Day 4, RNA in situ) PMID:17823661
- mbnl3: (Adult, RT-PCR) PMID:18606240
- ppp3r1b: (Adult, RT-PCR) PMID:36553541
- ca10a: (Adult, RT-PCR) PMID:26218428
- gab1: (Adult, RT-PCR) PMID:36553541
- eaf1: (Larval:Day 4, RNA in situ) PMID:19380582; (Larval:Protruding-mouth, RNA in situ) PMID:19380582
- foxp1b: (Larval:Protruding-mouth, RNA in situ) PMID:17876603; (Larval:Day 5, RNA in situ) PMID:17876603
- aldocb: (Larval:Day 5, RNA in situ) PMID:42155613; (Larval:Day 5, RNA in situ)
- nlgn4xb: (Adult, RT-PCR) PMID:20034102
- mstna: (Adult, RT-PCR) PMID:17289047
- tm9sf2: (Adult, RT-PCR) PMID:20820770
- nsfa: (Adult, RT-PCR) PMID:22073277
- hspb1: (Adult, RT-PCR) PMID:15878347
- fat1a: (Larval:Day 6, RNA in situ) PMID:15749076; (Larval:Day 4, RNA in situ) PMID:15749076
- ocrl (OCRL inositol polyphosphate-5-phosphatase): (Larval:Day 5, RNA in situ) PMID:31811534
- aars1: (Larval:Day 4, RNA in situ) PMID:34872004
- ptch1: (Larval:Day 4, RNA in situ) PMID:29339408; (Hatching:Pec-fin, RNA in situ) PMID:19422819
- pcbp4: (Larval:Day 5, RNA in situ) PMID:32007595; (Larval:Day 4, RNA in situ) PMID:32007595
- anxa5a: (Larval:Protruding-mouth, RNA in situ) PMID:21925490
- slc16a6a: (Larval:Day 5, RNA in situ) PMID:22302940
- iars1: (Larval:Day 4, RNA in situ) PMID:34872004
- tecpr2: (Larval:Day 4, RNA in situ) PMID:41298403
- cyp26a1: (Adult, RT-PCR) PMID:25966166
- pikfyve: (Adult, RT-PCR) PMID:18558518
- ids (iduronate 2-sulfatase): (Larval:Day 5, RNA in situ) PMID:19761845
- sel1l: (Adult, RT-PCR) PMID:29215726
- gjb1a: (Juvenile:Days 45-89, RT-PCR) PMID:24811980
- grna.1: (Larval:Day 5, RNA in situ) PMID:16277664
- thraa: (Larval:Day 5, RNA in situ) PMID:26802880
- gpr161a: (Adult, RT-PCR) PMID:31884103
- lef1: (Larval:Day 4, RNA in situ) PMID:29339408
- wfs1a: (Larval:Days 7-13, RNA in situ) PMID:35325133; (Larval:Day 4, RNA in situ) PMID:35325133
- ftr58: (Adult, RT-PCR) PMID:30989427
- otos: (Larval:Day 5, RNA in situ) PMID:31838648; (Larval:Day 4, RNA in situ) PMID:31838648; 1 more
- sox2: (Larval:Protruding-mouth, RNA in situ) PMID:27078170; (Larval:Day 5, RNA in situ)
- plek: (Adult, RT-PCR) PMID:36553541
- smtnb: (Larval:Day 4, RNA in situ) PMID:17474123
- eprs1: (Larval:Day 4, RNA in situ) PMID:34872004
- nup133: (Larval:Day 5, RNA in situ) PMID:30894603
- ghrhrl: (Adult, RT-PCR) PMID:18757498
- glsl: (Larval:Day 5, RNA in situ) PMID:30266295; (Larval:Protruding-mouth, RNA in situ) PMID:25999794
- rars1 (arginyl-tRNA synthetase 1): (Larval:Day 4, RNA in situ) PMID:34872004
- vip: (Adult, RT-PCR) PMID:18757498
- rbp7b: (Adult, RT-PCR) PMID:20398800
- tmem18: (Larval:Days 7-13, RNA in situ) PMID:33086065; (Larval:Day 4, RNA in situ) PMID:33086065
- ftr01: (Adult, RT-PCR) PMID:30989427
- hddc3: (Larval:Day 5, RNA in situ)
- tm9sf5 (transmembrane 9 superfamily protein member 5): (Adult, RT-PCR) PMID:20820770
- mcoln1b: (Adult, RT-PCR) PMID:23585356
- slc18b1: (Larval:Day 5, RNA in situ)
- wars1: (Larval:Day 4, RNA in situ) PMID:34872004
- abca3b: (Larval:Day 4, RNA in situ) PMID:29339408
- anxa5b (annexin A5b): (Larval:Day 5, RNA in situ) PMID:42155613; (Larval:Day 5, RNA in situ) PMID:36065184; 5 more
- aqp1a.1: (Adult, RT-PCR) PMID:20739606; (Adult, western) PMID:20739606; 1 more
- ca6: (Adult, immunohistochemistry) PMID:29230365
- fabp10a: (Adult, RT-PCR) PMID:24299108
- tfec: (Hatching:Pec-fin, RNA in situ) PMID:21932325; (Larval:Protruding-mouth, RNA in situ) PMID:21932325
- aldh2.1: (Adult, western) PMID:15703303; (Adult, RT-PCR) PMID:17312945
- nlgn3b: (Adult, RT-PCR) PMID:20034102
- thrab: (Adult, western) PMID:26802880; (Larval:Day 5, RNA in situ) PMID:26802880
- cacnb2a: (Adult, RT-PCR) PMID:18419826
- rbp7a: (Adult, RT-PCR) PMID:20398800
- nlgn1: (Adult, RT-PCR) PMID:20034102
- vipr1b: (Adult, RT-PCR) PMID:15713535; (Adult, RT-PCR) PMID:18757498
- eif5a (eukaryotic translation initiation factor 5A): (Larval:Protruding-mouth, RNA in situ) PMID:26299433
- farsa: (Larval:Day 4, RNA in situ) PMID:34872004
- pparg: (Larval:Day 5, RNA in situ) PMID:42155613; (Larval:Day 5, RNA in situ)
- slc7a6os (solute carrier family 7 member 6 opposite strand): (Adult, RT-PCR) PMID:25803583
- ncam2b (neural cell adhesion molecule 2b): (Larval:Day 5, RNA in situ)
- mnx1: (Larval:Day 5, RNA in situ) PMID:42155613; (Larval:Day 5, RNA in situ) PMID:21360790; 4 more
- wnt7ba: (Larval:Day 4, RNA in situ) PMID:25098637; (Adult, RT-PCR) PMID:25098637; 1 more
- cyp2p10: (Larval:Day 5, RNA in situ)
- pcbp3: (Larval:Day 5, RNA in situ) PMID:32007595; (Larval:Day 4, RNA in situ) PMID:32007595
- cacnb2b: (Adult, RT-PCR) PMID:18419826
- glsa: (Larval:Protruding-mouth, RNA in situ) PMID:25999794
- bhlhe41: (Hatching:Pec-fin, RNA in situ) PMID:19578937; (Larval:Protruding-mouth, RNA in situ) PMID:19578937
- ca10b: (Adult, RT-PCR) PMID:26218428
- col4a5: (Larval:Day 4, RNA in situ) PMID:35716957; (Larval:Day 4, RNA in situ) PMID:17982451; 1 more
- aldh1a3: (Larval:Day 4, RNA in situ) PMID:18178530; (Adult, RT-PCR) PMID:25966166
- psap: (Larval:Day 4, RNA in situ) PMID:27078170
- tnmd: (Larval:Day 4, RNA in situ) PMID:27078170
- elovl1b: (Larval:Day 4, RNA in situ) PMID:27078170; (Larval:Protruding-mouth, RNA in situ) PMID:27078170
- tm9sf1: (Adult, RT-PCR) PMID:20820770
- rnasel3: (Adult, immunohistochemistry) PMID:18852033; (Adult, RNA in situ) PMID:18852033
- adra2a: (Adult, RT-PCR) PMID:16000146
- nr1h3: (Adult, RT-PCR) PMID:18297735
- hspa8: (Larval:Day 4, immunohistochemistry); (Hatching:Pec-fin, RNA in situ); 2 more
- nkx2-1: (Adult, RT-PCR) PMID:25098637; (Larval:Day 4, RNA in situ) PMID:25098637; 1 more
- atp11a: (Larval:Day 4, RNA in situ) PMID:32344036
- trim3a: (Adult, RT-PCR) PMID:22300786
- acta2: (Hatching:Pec-fin, RNA in situ) PMID:17474123; (Larval:Day 5, RNA in situ) PMID:31662245; 8 more
- mbnl2: (Adult, RT-PCR) PMID:18606240
- panx1a: (Adult, RT-PCR) PMID:22922822
- canx: (Pharyngula:Prim-25, RNA in situ) PMID:23873374; (Larval:Protruding-mouth, RNA in situ) PMID:23873374; 7 more
- aldh2.2 (aldehyde dehydrogenase 2 family member, tandem duplicate 2): (Adult, RT-PCR) PMID:17312945
- fignl1: (Larval:Protruding-mouth, RNA in situ) PMID:33069857; (Hatching:Pec-fin, RNA in situ) PMID:33069857
- dnmt3ab: (Larval:Protruding-mouth, RNA in situ) PMID:24509247; (Larval:Day 4, RNA in situ) PMID:24509247
- ctslb: (Larval:Day 4, RNA in situ) PMID:31477754; (Larval:Protruding-mouth, RNA in situ) PMID:31477754
- aimp1a: (Larval:Day 4, RNA in situ) PMID:34872004
- hoxc4a: (Larval:Protruding-mouth, RNA in situ) PMID:21887364; (Hatching:Pec-fin, RNA in situ) PMID:21887364
- prmt1: (Adult, RT-PCR) PMID:21214862
- cacnb4a: (Adult, RT-PCR) PMID:18682574
- tm9sf4: (Adult, RT-PCR) PMID:20820770
- yars1 (tyrosyl-tRNA synthetase 1): (Larval:Day 4, RNA in situ) PMID:34872004
- im:7148882: (Larval:Day 5, RNA in situ)
- gapdh: (Adult, RT-PCR) PMID:22073277
- gpr132a: (Adult, RT-PCR) PMID:26614909
- trmu: (Larval:Day 5, RNA in situ) PMID:30137487
- eaf2: (Larval:Day 4, RNA in situ) PMID:19380582; (Larval:Protruding-mouth, RNA in situ) PMID:19380582
- gsdmeb: (Adult, RT-PCR) PMID:36553541
- mstnb: (Adult, RT-PCR) PMID:17289047
- panx3: (Adult, RT-PCR) PMID:22922822
- gsdmea (gasdermin Ea): (Adult, RT-PCR) PMID:36553541
- slc16a3b: (Larval:Day 5, RNA in situ)
- itgav: (Larval:Protruding-mouth, RNA in situ) PMID:17626277
- nsfb: (Adult, RT-PCR) PMID:22073277
- axin2: (Larval:Day 4, RNA in situ) PMID:29339408
- lpar1: (Adult, RT-PCR) PMID:18606866
- nars1: (Larval:Day 4, RNA in situ) PMID:34872004
- fabp7b: (Adult, RT-PCR) PMID:24299108; (Larval:Day 5, RNA in situ) PMID:42155613
- anos1a: (Larval:Day 4, RNA in situ) PMID:10585565
- ved: (Larval:Day 4, RNA in situ) PMID:29339408
- lepr: (Larval:Day 4, RNA in situ) PMID:19941865
- cnrip1b: (Adult, RT-PCR) PMID:36553541
- crabp1a: (Adult, RT-PCR) PMID:23458901
- klf6a: (Hatching:Pec-fin, RNA in situ) PMID:20430021; (Larval:Protruding-mouth, RNA in situ) PMID:20430021; 1 more
- cped1: (Adult, RT-PCR) PMID:39776615
- slc25a17l: (Larval:Day 5, RNA in situ) PMID:31187491; (Larval:Protruding-mouth, RNA in situ) PMID:31187491
- sgcd: (Larval:Day 5, RNA in situ) PMID:16650823
- fgfr2: (Larval:Protruding-mouth, RNA in situ) PMID:21925490
- wfs1b: (Larval:Days 7-13, RNA in situ) PMID:35325133
- tagln: (Larval:Day 4, RNA in situ) PMID:17474123; (Hatching:Pec-fin, RNA in situ) PMID:17474123; 2 more
- tm9sf3: (Adult, RT-PCR) PMID:20820770
- ptch2: (Larval:Day 4, RNA in situ) PMID:29339408; (Hatching:Pec-fin, RNA in situ) PMID:19422819
- grem2b: (Larval:Protruding-mouth, RNA in situ) PMID:16921498
- cyp26c1: (Adult, RT-PCR) PMID:25966166; (Adult, RT-PCR) PMID:16455818
- opa3: (Larval:Day 5, RNA in situ) PMID:20627962
- vat1: (Larval:Day 5, RNA in situ)
- ambra1b: (Larval:Day 6, RNA in situ) PMID:23348054; (Larval:Day 4, RNA in situ) PMID:23348054
- tmem38b: (Adult, RT-PCR) PMID:36755921
- vipr2: (Adult, RT-PCR) PMID:18757498
- ldb1a: (Adult, RT-PCR) PMID:16815859
- optn (optineurin): (Larval:Day 4, RNA in situ) PMID:25329564
- letm1: (Adult, RT-PCR) PMID:35697381
- aqp9a: (Larval:Day 4, RNA in situ) PMID:30951885
- st3gal5: (Adult, RT-PCR) PMID:25534026
- qars1: (Larval:Day 4, RNA in situ) PMID:34872004
- has2: (Larval:Protruding-mouth, RNA in situ) PMID:22008465
- zgc:100846: (Adult, RT-PCR) PMID:23720273
- smad4a: (Adult, RT-PCR) PMID:27477184
- tmem38a: (Adult, RT-PCR) PMID:36755921
- junbb: (Larval:Day 5, RNA in situ)
- etv7: (Adult, RT-PCR) PMID:24357328
- nlgn2b (neuroligin 2b): (Adult, RT-PCR) PMID:20034102
- esrp2: (Larval:Day 5, RNA in situ) PMID:29180615
- hprt1l: (Larval:Day 5, RNA in situ); (Larval:Protruding-mouth, RNA in situ) PMID:27078170
- gnav1: (Larval:Day 5, RNA in situ) PMID:38727814
- mettl13: (Adult, RT-PCR) PMID:36553541
- st3gal2 (ST3 beta-galactoside alpha-2,3-sialyltransferase 2): (Adult, RT-PCR) PMID:25534026
- shha: (Larval:Protruding-mouth, RNA in situ) PMID:19422819; (Larval:Protruding-mouth, RNA in situ) PMID:30352852; 1 more
- utp25: (Larval:Day 5, RNA in situ) PMID:16322560
- slc25a22a: (Larval:Day 4, RNA in situ) PMID:40539845; (Larval:Protruding-mouth, RNA in situ) PMID:40539845; 1 more
- col4a6: (Larval:Day 4, RNA in situ) PMID:35716957; (Larval:Day 4, RNA in situ) PMID:23714752
- ppp3r1a: (Adult, RT-PCR) PMID:36553541
- p4htmb (prolyl 4-hydroxylase, transmembrane b): (Adult, RT-PCR) PMID:20952382
- brd2b: (Hatching:Pec-fin, RNA in situ) PMID:18402692; (Larval:Day 5, RNA in situ) PMID:18402692
- fabp4a: (Adult, RT-PCR) PMID:22520026
- mbnl1: (Adult, RT-PCR) PMID:18606240
- brd2a: (Hatching:Pec-fin, RNA in situ) PMID:18402692; (Larval:Day 5, RNA in situ) PMID:18402692
- mcoln1a: (Adult, RT-PCR) PMID:23585356
- st3gal7: (Adult, RT-PCR) PMID:25534026
- sema4d: (Adult, RT-PCR) PMID:23466355
- bmp16: (Larval:Protruding-mouth, RNA in situ) PMID:19951429; (Larval:Day 5, RNA in situ) PMID:19951429
- ush1c: (Larval:Day 5, RNA in situ) PMID:21757509
- aqp7: (Larval:Day 5, RNA in situ)
- fabp10b: (Adult, RT-PCR) PMID:19843178; (Adult, RT-PCR) PMID:24299108
- pycard: (Adult, RT-PCR) PMID:39916610
- slc2a10: (Larval:Day 4, RNA in situ) PMID:21553381; (Adult, RT-PCR) PMID:21553381
- srfa (serum response factor a): (Adult, RT-PCR) PMID:18415940
- pou4f1: (Adult, RT-PCR) PMID:36553541
- nqo1: (Larval:Day 5, RNA in situ) PMID:32889095; (Larval:Day 4, RNA in situ) PMID:32889095; 1 more
- ccn2a: (Larval:Day 4, RNA in situ) PMID:28654864; (Larval:Day 5, RNA in situ)
- slc5a12: (Larval:Day 5, RNA in situ) PMID:17255103
- elna: (Larval:Day 5, RNA in situ) PMID:17112714; (Adult, immunohistochemistry) PMID:17112714; 1 more
- crabp1b: (Adult, RT-PCR) PMID:23458901
- foxa2: (Adult, RT-PCR) PMID:25098637; (Larval:Protruding-mouth, RNA in situ) PMID:25098637; 4 more
- igfals: (Larval:Day 5, RNA in situ) PMID:32828812
- foxf1: (Larval:Protruding-mouth, RNA in situ) PMID:21887364; (Hatching:Pec-fin, RNA in situ) PMID:21887364
- hprt1: (Adult, RT-PCR) PMID:18415940
- dnaaf4: (Adult, RT-PCR) PMID:23650548
- ankef1b: (Adult, RT-PCR) PMID:31520739; (Larval:Day 4, RNA in situ) PMID:31520739; 1 more
- wnt9a: (Larval:Day 4, RNA in situ) PMID:20566374
- galr1b: (Adult, RT-PCR) PMID:23268327
- myh10 (myosin, heavy chain 10, non-muscle): (Hatching:Pec-fin, RNA in situ) PMID:17474123; (Larval:Day 4, RNA in situ) PMID:17474123; 2 more
- hoxc8a: (Hatching:Pec-fin, RNA in situ) PMID:21887364; (Larval:Protruding-mouth, RNA in situ) PMID:21887364
- sap30l: (Adult, RT-PCR) PMID:22821512
- nlgn4xa: (Adult, RT-PCR) PMID:20034102
- eif3ha: (Adult, RT-PCR) PMID:20503360
- ptmaa: (Larval:Protruding-mouth, RNA in situ) PMID:20012190; (Larval:Day 5, RNA in situ) PMID:20012190; 1 more
- nr5a5: (Adult, RT-PCR) PMID:15725073
- ambra1a (autophagy and beclin 1 regulator 1a): (Larval:Day 4, RNA in situ) PMID:23348054; (Larval:Day 6, RNA in situ) PMID:23348054
- dnmt3aa: (Larval:Protruding-mouth, RNA in situ) PMID:24509247; (Larval:Day 4, RNA in situ) PMID:24509247
- gpr161b: (Adult, RT-PCR) PMID:31884103
- slc5a8l: (Larval:Day 5, RNA in situ) PMID:17255103
- ihha: (Larval:Protruding-mouth, RNA in situ) PMID:21925490; (Larval:Protruding-mouth, RNA in situ) PMID:19422819; 1 more
- sars1: (Larval:Day 4, RNA in situ) PMID:34872004
- glsb: (Larval:Day 5, RNA in situ) PMID:30266295; (Larval:Protruding-mouth, RNA in situ) PMID:25999794
- elovl1a: (Larval:Protruding-mouth, RNA in situ) PMID:29339408; (Larval:Day 4, RNA in situ) PMID:27078170; 2 more
- mir145: (Larval:Day 4, RNA in situ) PMID:19805048
- ahr2: (Adult, RT-PCR) PMID:12130674
- nkx2.4b: (Adult, RT-PCR) PMID:25098637; (Larval:Day 4, RNA in situ) PMID:29339408; 1 more
- vgll4b: (Larval:Day 5, RNA in situ) PMID:29454044
- ccdc80: (Adult, RT-PCR) PMID:25205658
- eya4: (Adult, RT-PCR) PMID:36553541
- otos2: (Larval:Day 5, RNA in situ) PMID:31838648; (Larval:Day 4, RNA in situ) PMID:31838648
